GO0060076 excitatory synapse
Homo sapiens, miEAA, miRWalk GO mature

microRNAs (32):
hsa-let-7e-5p, hsa-miR-1-3p, hsa-miR-10a-5p, hsa-miR-122-5p, hsa-miR-124-3p, hsa-miR-125b-5p, hsa-miR-1303, hsa-miR-130a-3p, hsa-miR-133b, hsa-miR-148b-3p, hsa-miR-17-5p, hsa-miR-186-5p, hsa-miR-199a-3p, hsa-miR-19b-1-5p, hsa-miR-200c-3p, hsa-miR-206, hsa-miR-23b-3p, hsa-miR-26b-5p, hsa-miR-30a-5p, hsa-miR-31-5p, hsa-miR-320a-3p, hsa-miR-335-5p, hsa-miR-340-5p, hsa-miR-34a-5p, hsa-miR-34b-3p,
hsa-miR-34b-5p, hsa-miR-34c-5p, hsa-miR-375-3p, hsa-miR-449a, hsa-miR-449b-5p, hsa-miR-562, hsa-miR-98-5p
